Organism: Homo sapiens
Source: Alliance of Genome Resources disease annotations
Evidence codes: IAGP association of genotype and phenotype; IEP expression pattern

Associated genes (3):
- CYP1A1 (cytochrome P450 family 1 subfamily A member 1): marker, IEP PMID:26893848
- CYP2C19 (cytochrome P450 family 2 subfamily C member 19): marker, IEP PMID:26893848
- GPX1 (glutathione peroxidase 1): implicated, IAGP PMID:21055077

Disease: Keshan disease
A nutritional deficiency that is disease characterized by a cardiomyopathy secondary to selenium deficiency.
Identifier: DOID:0050083
Parent terms: is a cardiomyopathy; is a nutritional deficiency disease; is a Enterovirus Infections
